# copper ion homeostasis (GO:0055070)

Organism: Drosophila melanogaster
Source: FlyEnrichr library GO Biological Process 2018
Set type: genes annotated to a Gene Ontology biological process

Genes (15):
Atox1 ATP7 CG11825 CG14036 CG14757 CG30377 CG6908 CG7194 Ctr1A Ctr1B Grx1 Mco3 Mvl Pdfr Syx5
